nervus corporis cardiaci II
Drosophila melanogaster, Alliance of Genome Resources curated wild-type expression

Nerve bundle that carries axons of neurosecretory neurons of the pars lateralis to the corpus cardiacum (de Velasco et al., 2007; Hartenstein, 2006).

Identifier: FBbt:00110626
Synonyms: NccII
Parent terms: is a nervus corporis cardiaci

Genes expressed here (1):
- ITP (Ion transport peptide): (adult stage, immunohistochemistry) PMID:18418898
